Organism: Mus musculus
Source: Gene Ontology annotations
Aspect: cellular component
Evidence codes: IBA biological aspect of ancestor

Genes annotated directly: part of, IBA (4):
- Utp6 (UTP6 small subunit processome component)
- Utp18 (UTP18 small subunit processome component)
- Pwp2 (PWP2 periodic tryptophan protein homolog (yeast))
- Wdr3 (WD repeat domain 3)

GO term: Pwp2p-containing subcomplex of 90S preribosome
A protein complex that forms a subcomplex of the 90S preribosome and can interact directly with the 5' External Transcribed Spacer (ETS) of the full length pre-rRNA transcript. In S. cerevisiae, it sediments at 25-30 S and is composed of Pwp2p, Dip2p, Utp21p, Utp13p, Utp18p, and Utp6p.
Identifier: GO:0034388
Synonyms: 25-30 S subcomplex of 90S preribosome; UTP-B complex
Parent terms: is a nuclear protein-containing complex; part of nucleolus; part of 90S preribosome
